Olfr1393
Mus musculus, miEAA, miRTarBase mature

microRNAs (7):
- mmu-miR-466f-3p
- mmu-miR-466q
- mmu-miR-467f
- mmu-miR-669c-3p
- mmu-miR-7013-3p
- mmu-miR-7056-5p
- mmu-miR-7663-3p
